Organism: Danio rerio
Source: Gene Ontology annotations
Aspect: molecular function
Evidence codes: IBA biological aspect of ancestor

Genes annotated directly (2):
- bin1b (bridging integrator 1b): enables, IBA
- bin1a (bridging integrator 1a): enables, IBA

GO term: tau protein binding
Binding to tau protein. tau is a microtubule-associated protein, implicated in Alzheimer's disease, Down Syndrome and ALS.
Identifier: GO:0048156
Parent terms: is a cytoskeletal protein binding
